response to L-leucine
Rattus norvegicus, Gene Ontology annotations

Any process that results in a change in state or activity of a cell or an organism (in terms of movement, secretion, enzyme production, gene expression, etc.) as a result of a L-leucine stimulus.

Identifier: GO:0043201
Parent terms: is a response to amino acid; is a response to nitrogen compound; is a response to oxygen-containing compound
Child terms with annotated genes: cellular response to L-leucine (11)
Aspect: biological process
Evidence codes: IDA direct assay; IEP expression pattern

Genes annotated directly (6):
- Glud1 (glutamate dehydrogenase 1): involved in, IDA PMID:19858196
- Pdx1 (pancreatic and duodenal homeobox 1): involved in, IEP PMID:19438972
- Pik3c3 (phosphatidylinositol 3-kinase, catalytic subunit type 3): involved in, IEP PMID:19015198
- Pik3ca (phosphatidylinositol-4,5-bisphosphate 3-kinase, catalytic subunit alpha): involved in, IEP PMID:24124592
- Ppargc1a (PPARG coactivator 1 alpha): involved in, IEP PMID:22612562
- Rps6kb1 (ribosomal protein S6 kinase B1): involved in, IEP PMID:16616211

Further genes annotated to more specific terms (11):
Lars1, Rragd, Sesn2, Stambpl1, Hnf1a, Klhl22, Mtor, Ubr2, Ep300, Rptor, Ubr1
